# nurse cell ring canal rim

Organism: Drosophila melanogaster
Source: FlyBase phenotype annotations (phenotypic class, or the anatomical structure affected)

The outer edge of a nurse cell ring canal.

Genes whose perturbation gives this phenotype (2):
- hts (hu li tai shao): hts<Δ3.Ovhts.otu.GFP(S65T)> PMID:17215303
- kel (kelch): kel<DE1> PMID:9118811

Further genes annotated to more specific terms (2):
- cher (cheerio)
- Src64B (Src oncogene at 64B)

Identifier: FBbt:00004880
Parent terms: is a cell component; is a female-specific anatomical entity; part of nurse cell ring canal
Child terms with annotated genes: inner nurse cell ring canal rim (3); outer nurse cell ring canal rim (1)
